Organism: Homo sapiens
Source: Blood transcription modules (Li and others, 2014)

Genes (24):
- ABCB6 (ATP binding cassette subfamily B member 6 (LAN blood group))
- ABCG2 (ATP binding cassette subfamily G member 2 (JR blood group))
- AQP1 (aquaporin 1 (Colton blood group))
- AQP9 (aquaporin 9)
- ATP1B2 (ATPase Na+/K+ transporting subunit beta 2)
- CD36 (CD36 molecule (CD36 blood group))
- CDH1 (cadherin 1)
- DAPK1 (death associated protein kinase 1)
- HK3 (hexokinase 3)
- HMOX1 (heme oxygenase 1)
- KCNH2 (potassium voltage-gated channel subfamily H member 2)
- NLRP3 (NLR family pyrin domain containing 3)
- RHAG (Rh associated glycoprotein)
- SLC11A1 (solute carrier family 11 member 1)
- SLC14A1 (solute carrier family 14 member 1 (Kidd blood group))
- SLC15A3 (solute carrier family 15 member 3)
- SLC22A4 (solute carrier family 22 member 4)
- SLC25A21 (solute carrier family 25 member 21)
- SLC31A2 (solute carrier family 31 member 2)
- SLC4A1 (solute carrier family 4 member 1 (Diego blood group))
- SLC7A7 (solute carrier family 7 member 7)
- TLR2 (toll like receptor 2)
- TLR4 (toll like receptor 4)
- VDR (vitamin D receptor)

Module: transmembrane transport (I) (M87)
